# lidocaine pharmacodynamics pathway

Organism: Rattus norvegicus
Source: Rat Genome Database Pathway Ontology annotations
Evidence codes: ISO sequence orthology

The pathway of lidocaine-target interaction and of the biochemical or physiological responses to drug. Lidocaine is an important class 1b antiarrhythmic drug also used as a local anesthetic. Genetic variations can cause differences in the response of the organism to the drug.

Genes annotated directly: ISO from SMPDB (79):
Cacnb1 Pomc Cacna2d2 Tnnc2 Pcsk2 Adra1a Fxyd2 Chrm2 Kcnd3 Scn10a Plcb1 Itpr1 Kcnj3 Tnni2 Atp1b3 Sntb1 Atp1a2 Grin3a Sntb2 Tnnc1 Atp1b4 Kcnj5 Chrna4 Kcnd2 Slc6a4
Kcnk1 Oprm1 Atp1a3 Kcnj11 Scn1b Kcne2 Cyp1a2 Tpm2 Tnnt1 Atp1a1 Tpm1 Kcna5 Mylk Prkaca Kcne1 Agtr1a Tnnt3 Grin2a Atp1b2 Atp2a2 Slc8a1 Abcc8 Abcc9 Cacna1g Prkar1a
Slc6a2 Pln Ryr2 Scn5a Tnnt2 Snta1 Cacna1a Grin1 Tnni1 Cacna1c Chrnb2 Cacna1h Kcnq1 Htr1a Cyp3a2 Drd1 Dlg1 Atp1b1 Slc6a3 Kcnip2 Kcnj2 Adrb1 Kcnj8 Calm1 Kcnh2
Hcn4 Atp1a4 Kcnj4 Tnni3

Identifier: PW:0002538
Parent terms: is a lidocaine drug pathway
